Organism: Rattus norvegicus
Source: Rat Genome Database disease ontology annotations
Evidence codes: ISO sequence orthology

Genes annotated directly (1):
- Bgn (biglycan): ISO from CTD; ISO from OMIM; ISO from ClinVar PMID:25741868

Further genes annotated to more specific terms (1):
- Aifm1 (apoptosis inducing factor, mitochondria associated 1)

Disease: X-linked spondyloepimetaphyseal dysplasia
A spondyloepimetaphyseal dysplasia that has material basis in hemizygous mutation in BGN on chromosome Xq28.
Identifier: DOID:0112150
Synonyms: SEMDX; SEMD, X-Linked
Parent terms: is a X-linked recessive disease; is a spondyloepimetaphyseal dysplasia
Child terms with annotated genes: X-linked Spondyloepimetaphyseal Dysplasia with Hypomyelinating Leukodystrophy (1)
